GO term: protein-glucosylgalactosylhydroxylysine glucosidase activity
Species: Drosophila melanogaster
Database: Gene Ontology annotations
Description: Catalysis of the reaction: H2O + protein alpha-D-glucosyl-1,2-beta-D-galactosyl-L-hydroxylysine = protein beta-D-galactosyl-L-hydroxylysine + beta-D-glucose. The enzyme specifically hydrolyzes glucose from alpha-D-glucosyl- (1->2)-beta-D-galactosyl disaccharide units that are linked to hydroxylysine residues of collagen and collagen-like proteins.
Identifier: GO:0047402
Parent terms: is a glucosidase activity; is a catalytic activity, acting on a protein
Aspect: molecular function
Evidence codes: ISS sequence or structural similarity

Genes annotated directly (1):
- CG16965 (uncharacterized protein): enables, ISS
